Organism: Mus musculus
Source: CellMarker 2.0
Tissue: Suture mesenchyme
Condition: normal

Marker genes (1):
- Bmpr1a (bone morphogenetic protein receptor, type 1A): experiment (PMID 33658353)

Cell type: Suture stem cell, Suture mesenchyme
Papers: BMPR1A maintains skeletal stem cell properties in craniofacial development and craniosynostosis. Science translational medicine 2021 (PMID 33658353)
